Hermansky-Pudlak syndrome 7
Homo sapiens, GenCC gene-disease validity submissions

Identifier: MONDO:0013559

Genes (4):
- BLOC1S3 (biogenesis of lysosomal organelles complex 1 subunit 3): supportive (autosomal recessive, Orphanet) PMID:16420244 PMID:20301464
- BLOC1S5 (biogenesis of lysosomal organelles complex 1 subunit 5): supportive (autosomal recessive, Orphanet) PMID:16420244 PMID:20301464
- BLOC1S6 (biogenesis of lysosomal organelles complex 1 subunit 6): supportive (autosomal recessive, Orphanet) PMID:16420244 PMID:20301464
- DTNBP1 (dystrobrevin binding protein 1): definitive (autosomal recessive, ClinGen) PMID:1936982 PMID:12923531; strong (autosomal recessive, Labcorp Genetics (formerly Invitae)) PMID:12923531 PMID:23364359; definitive (autosomal recessive, G2P) PMID:12923531 PMID:23364359; strong (autosomal recessive, PanelApp Australia) PMID:12923531 PMID:23364359; 1 more
